congenital myopathy 27
Homo sapiens, Rat Genome Database disease ontology annotations

A congenital myopathy characterized by exercise intolerance and early fatigue that has material basis in homozygous or compound heterozygous mutation in the PACSIN3 gene on chromosome 11p11.

Identifier: DOID:0061258
Synonyms: CMYO27
Parent terms: is a autosomal recessive disease; is a congenital myopathy
Evidence codes: IAGP association of genotype and phenotype

Genes annotated directly (1):
- PACSIN3 (protein kinase C and casein kinase substrate in neurons 3): IAGP from ClinVar; IAGP from OMIM
